pre-B cell differentiation
Homo sapiens, Gene Ontology annotations

The process in which a precursor cell type acquires the specialized features of a pre-B cell. Pre-B cells follow the pro-B cell stage of immature B cell differentiation and undergo rearrangement of heavy chain V, D, and J gene segments.

Identifier: GO:0002329
Synonyms: pre-B lymphocyte differentiation
Parent terms: is a immature B cell differentiation
Child terms with annotated genes: pre-B cell allelic exclusion (4)
Aspect: biological process
Evidence codes: IDA direct assay; IEA electronic annotation; ISS sequence or structural similarity

Genes annotated directly (2):
- CFB (complement factor B): involved in, IDA PMID:3486249
- LRRC8A (leucine rich repeat containing 8 VRAC subunit A): involved in, ISS; IEA

Further genes annotated to more specific terms (4):
ATM, IGHM, RAG1, RAG2
